Organism: Arabidopsis thaliana
Source: Plant Cistrome DAP-seq (O'Malley et al. 2016)
Assay: DAP-seq on native, methylated leaf genomic DNA
Peaks: 2481
Target rule: peak summit from 1,000 bp upstream to 200 bp downstream of the gene start

Genes with a peak near their start (950):
2-Cys Prx B, AAE5, ABCB12, ABCB3, ABCG31, ABCG32, ABCG8, ABCI7, ABI5, ABO5, ACBP3, ACD11, ACR11, ACX2, AFH14, AGD6, AGO1, AGP20, AGT2, AKN2, AlaAT1, ALKBH2, AMT1;3, ANT1, APC8,
ARP6, ARR6, ASA1, ASA2, ASHR2, AT1G01453, AT1G01810, AT1G01910, AT1G01920, AT1G02060, AT1G02110, AT1G02150, AT1G02330, AT1G02370, AT1G03365, AT1G03687, AT1G03810, AT1G04445, AT1G04930, AT1G04945, AT1G05070, AT1G05080, AT1G06880, AT1G06900, AT1G07476,
AT1G07500, AT1G08210, AT1G08710, AT1G09010, AT1G10320, AT1G10330, AT1G10585, AT1G10770, AT1G11220, AT1G11540, AT1G11630, AT1G11640, AT1G11930, AT1G12030, AT1G12500, AT1G12630, AT1G13610, AT1G13820, AT1G14780, AT1G15150, AT1G15165, AT1G15170, AT1G15230, AT1G15240, AT1G15810,
AT1G15825, AT1G15900, AT1G16445, AT1G16650, AT1G16740, AT1G17520, AT1G18270, AT1G18280, AT1G18680, AT1G19020, AT1G19025, AT1G19230, AT1G19680, AT1G20290, AT1G20300, AT1G20310, AT1G20370, AT1G20515, AT1G20910, AT1G21327, AT1G21350, AT1G21770, AT1G23300, AT1G23390, AT1G23590,
AT1G23750, AT1G26290, AT1G26730, AT1G27050, AT1G27135, AT1G27590, AT1G27880, AT1G28540, AT1G29250, AT1G30800, AT1G32172, AT1G32420, AT1G32570, AT1G33250, AT1G34150, AT1G34580, AT1G36980, AT1G42430, AT1G44224, AT1G44414, AT1G45110, AT1G47497, AT1G47900, AT1G48200, AT1G48210,
AT1G48750, AT1G48950, AT1G51370, AT1G51570, AT1G51580, AT1G51990, AT1G52750, AT1G53780, AT1G53785, AT1G55880, AT1G55890, AT1G56140, AT1G56180, AT1G57770, AT1G57850, AT1G59710, AT1G62970, AT1G63980, AT1G64107, AT1G65070, AT1G65080, AT1G65230, AT1G67470, AT1G67785, AT1G67792,
AT1G68200, AT1G68500, AT1G69000, AT1G70650, AT1G71180, AT1G71850, AT1G72270, AT1G72530, AT1G72790, AT1G73050, AT1G73110, AT1G73320, AT1G73550, AT1G73560, AT1G73570, AT1G74330, AT1G74780, AT1G74929, AT1G75000, AT1G77122, AT1G77420, AT1G77480, AT1G77550, AT1G77570, AT1G78230,
AT1G78760, AT1G78910, AT1G78990, AT1G78995, AT1G79020, AT1G79070, AT1G79075, AT1G79915, AT1G80060, AT1G80325, AT1G80470, AT1G80720, AT1G80831, AT2G01023, AT2G01220, AT2G01480, AT2G02061, AT2G02370, AT2G02400, AT2G02410, AT2G02570, AT2G04090, AT2G04100, AT2G04790, AT2G08986,
AT2G13422, AT2G13440, AT2G15630, AT2G16200, AT2G16710, AT2G17033, AT2G18900, AT2G19180, AT2G19630, AT2G20210, AT2G20360, AT2G20920, AT2G21290, AT2G21690, AT2G21700, AT2G21780, AT2G22270, AT2G23390, AT2G23540, AT2G24060, AT2G24395, AT2G24410, AT2G25560, AT2G25760, AT2G25800,
AT2G27480, AT2G28460, AT2G28600, AT2G29810, AT2G30000, AT2G30300, AT2G30320, AT2G30550, AT2G31018, AT2G31410, AT2G31920, AT2G32415, AT2G32600, AT2G33180, AT2G33550, AT2G33793, AT2G33847, AT2G34530, AT2G34580, AT2G34585, AT2G34740, AT2G34970, AT2G35040, AT2G35050, AT2G35075,
AT2G35410, AT2G35430, AT2G35540, AT2G35920, AT2G36320, AT2G38100, AT2G38240, AT2G38330, AT2G39280, AT2G39640, AT2G40010, AT2G40020, AT2G40760, AT2G41120, AT2G41130, AT2G41225, AT2G41760, AT2G41810, AT2G41905, AT2G42650, AT2G44130, AT2G44255, AT2G44730, AT2G45315, AT2G45620,
AT2G46308, AT2G46900, AT2G46915, AT2G46930, AT2G47360, AT2G47844, AT2G47850, AT2G48080, AT3G01620, AT3G01630, AT3G01705, AT3G01720, AT3G01850, AT3G01860, AT3G02420, AT3G02430, AT3G02645, AT3G02740, AT3G03180, AT3G03890, AT3G04600, AT3G04650, AT3G05540, AT3G05545, AT3G05570,
AT3G05937, AT3G06142, AT3G06570, AT3G07910, AT3G08530, AT3G08630, AT3G08640, AT3G09410, AT3G09430, AT3G09550, AT3G09585, AT3G09630, AT3G10130, AT3G10526, AT3G10530, AT3G10680, AT3G10986, AT3G11640, AT3G12260, AT3G12502, AT3G13175, AT3G13882, AT3G14075, AT3G15040, AT3G15055,
AT3G15200, AT3G15780, AT3G17720, AT3G18190, AT3G18230, AT3G18310, AT3G18362, AT3G19400, AT3G19630, AT3G21215, AT3G23940, AT3G24040, AT3G25805, AT3G26130, AT3G26610, AT3G26700, AT3G26720, AT3G26920, AT3G27120, AT3G27130, AT3G27330, AT3G27340, AT3G27416, AT3G27420, AT3G28330,
AT3G28950, AT3G29300, AT3G41761, AT3G41979, AT3G42660, AT3G44400, AT3G45770, AT3G45880, AT3G46080, AT3G47830, AT3G47890, AT3G48490, AT3G48800, AT3G48810, AT3G49490, AT3G49820, AT3G50140, AT3G50270, AT3G50790, AT3G50880, AT3G51450, AT3G51560, AT3G51570, AT3G51870, AT3G52105,
AT3G52470, AT3G52730, AT3G52765, AT3G52860, AT3G52960, AT3G53630, AT3G54510, AT3G54630, AT3G55390, AT3G55680, AT3G55690, AT3G55720, AT3G56120, AT3G56810, AT3G57570, AT3G58020, AT3G58140, AT3G58440, AT3G58450, AT3G58600, AT3G58610, AT3G58660, AT3G58676, AT3G58760, AT3G59068,
AT3G59300, AT3G59630, AT3G59640, AT3G60200, AT3G60410, AT3G60897, AT3G61010, AT3G61260, AT3G61560, AT3G61680, AT3G61825, AT3G62620, AT3G62710, AT3G63400, AT4G00305, AT4G01328, AT4G02370, AT4G02760, AT4G02820, AT4G02940, AT4G03100, AT4G03150, AT4G03460, AT4G04925, AT4G05090,
AT4G08330, AT4G08867, AT4G09649, AT4G10950, AT4G11745, AT4G11870, AT4G12060, AT4G13330, AT4G13720, AT4G14820, AT4G15810, AT4G15820, AT4G16748, AT4G17453, AT4G17540, AT4G17760, AT4G22350, AT4G22720, AT4G24231, AT4G25170, AT4G26310, AT4G26542, AT4G28020, AT4G28990, AT4G29250,
AT4G29310, AT4G30097, AT4G30100, AT4G30390, AT4G31010, AT4G31420, AT4G32785, AT4G34265, AT4G34320, AT4G34910, AT4G35725, AT4G35730, AT4G36750, AT4G38030, AT4G38552, AT4G38560, AT4G38670, AT4G39230, AT4G39235, AT4G39240, AT4G39700, AT4G39930, AT5G01910, AT5G02090, AT5G02615,
AT5G03110, AT5G03460, AT5G03660, AT5G04047, AT5G04050, AT5G04160, AT5G04885, AT5G05370, AT5G05480, AT5G06110, AT5G06120, AT5G06280, AT5G08720, AT5G09380, AT5G09390, AT5G09560, AT5G09655, AT5G10060, AT5G10625, AT5G10700, AT5G10710, AT5G11230, AT5G11310, AT5G11840, AT5G12010,
AT5G14011, AT5G14230, AT5G14440, AT5G14450, AT5G14720, AT5G15060, AT5G15070, AT5G16235, AT5G16285, AT5G16286, AT5G16340, AT5G16375, AT5G16860, AT5G17070, AT5G17560, AT5G17630, AT5G17660, AT5G17670, AT5G18180, AT5G19050, AT5G19110, AT5G19370, AT5G19570, AT5G19930, AT5G19940,
AT5G20430, AT5G20580, AT5G20660, AT5G20740, AT5G21020, AT5G22140, AT5G22150, AT5G22340, AT5G22870, AT5G23920, AT5G24480, AT5G24490, AT5G24500, AT5G24570, AT5G25440, AT5G25450, AT5G25800, AT5G26330, AT5G27370, AT5G27390, AT5G27400, AT5G27410, AT5G27860, AT5G27980, AT5G27990,
AT5G28040, AT5G32470, AT5G35930, AT5G37667, AT5G38197, AT5G38212, AT5G38370, AT5G38980, AT5G38990, AT5G39020, AT5G40645, AT5G40720, AT5G41760, AT5G41940, AT5G43245, AT5G43960, AT5G44540, AT5G44760, AT5G45200, AT5G46380, AT5G46390, AT5G46730, AT5G47090, AT5G47690, AT5G48590,
AT5G49138, AT5G49555, AT5G49560, AT5G50860, AT5G51900, AT5G51920, AT5G53260, AT5G53440, AT5G53800, AT5G53850, AT5G54870, AT5G55060, AT5G55460, AT5G55505, AT5G55508, AT5G55580, AT5G56670, AT5G57410, AT5G58210, AT5G58610, AT5G59060, AT5G59070, AT5G59770, AT5G60460, AT5G60548,
AT5G60700, AT5G60840, AT5G61180, AT5G61412, AT5G61490, AT5G61495, AT5G61865, AT5G62065, AT5G62080, AT5G62200, AT5G62650, AT5G62930, AT5G63690, AT5G64320, AT5G64710, AT5G64730, AT5G65120, AT5G65180, AT5G65340, AT5G65560, AT5G65570, AT5G66440, AT5G66860, AT5G67020, AT5G67170,
AT5G67411, AT5G67430, ATH9, ATPC2, ATRER1C1, ATS1, ATS2, AtS40-3, ATSMC2, AUG7, AVA-P4, B73, BBX16, BGAL14, BGLU46, BIM2, BPS2, BSK1, BSK10, bZIP16, CalS7, CAT5, CAT6, CAX2, CBSX4,
CCD7, CCR1, CCS, CDC48C, CHR42, CIL, CIPK18, CIPK7, CKB1, CKX3, CLH1, COAD, COL5, CPK16, CRY3, CSLB01, CXIP4, CYP38, CYP71B21, CYP71B9, CYSB, DAU2, DDB2, DEAR2, DEL1,
DHAR3, DHNAT2, DHS1, DIN11, DREB2B, DRS1, E2F3, EC1.5, ELF7, emb1473, emb1796, EMB2219, EMB2369, emb2737, ENODL17, ENODL19, EPS1, ERF10, ERF11, ESE1, EXL2, EXO70B2, EXO84B, FAD5, FAS2,
FBA4, FBS4, FDM1, FH4, FKBP15-2, FLA17, FOLT1, FRI, FTRA1, GAMMA-TIP, GAUT3, GEA6, GEK1, GGPS6, GIK, GLDP2, GLT1, GLY1, GPP1, GPT, GRIK2, GSL1, HAG1, HB-7, HDT4,
HEB1, HHP3, HIT3, HKL1, HKL3, HLS1, HRD, HSF1, HSP1, HVA22K, IAR4, ICK1, IM, IMD1, IMD2, IMD3, IMPL1, IPK2a, IQD27, ISPF, JMJ14, KDTA, KLCR1, KRP2, KRP6,
KT5, KUF1, LACS6, LARP6c, LBD11, LBD4, LCBK2, LOH1, LPA1, LSM1B, LSP1, LST8-1, LSU3, LTP, MAA3, MAC5A, MAP1D, MAPKKK18, MBF1B, MCM5, MED22B, MED6, MEE32, MGP3, MGT4,
MIF3, MIR166c, MIR172b, MIR447a, MIR777, MKK5, MRB1, MRPL11, MSL6, mtACP3, MTR4, MURE, MYB120, NAP12, NAP7, NBP35, NCED3, NDL1, NDPK2, NF-YB11, NF-YC7, NFU2, NHL3, NPX1, NRAMP1,
NTMC2T5.1, NTRA, NTRB, NTT, OEP6, OFP12, OGG1, OLEO1, ORG1, ORP1A, OTP43, P5CS1, PAP23, PAP9, PCFS4, PDE312, PDIL5-1, PDS1, PDV1, PEP, PERK14, PEX13, PEX19-2, PEX5, PFI,
PFK2, PGP1, PHB3, PHOT2, Phox4, PIF3, PIFI, PIN1, PIP1;5, PIPK11, PK1, PLA-I{beta]2, PLAT1, PLDP2, PLL3, PME2, PME3, PME38, PP2-A1, PP2-A15, PP2-B1, PP2-B10, PP2A-2, PP2CG1, PPa6,
PRA1.B1, PRA1.E, PREP2, PRF1, PRF3, PRF5, PRMT10, PRMT3, PRS3, PSAD-1, PSAD-2, PSAH-1, PSB27, PSBO2, PTP1, PYL13, PYL7, PYRB, RAB1C, RABA1g, RAD23C, RALF23, RAP2.9, RFC3, RHA3A,
RIN1, RLP34, ROS3, RPE, RPSAb, RPT6A, RS2Z32, RS31a, RSW10, SAP5, SDH2-1, SDH2-2, SDN1, SHW1, SIB1, SIGF, SK13, SK20, SK21, SKIP4, sks5, SLP1, SMT1, SOS5, SPPL5,
SQE2, SQE3, STE1, STN8, STP11, STT3A, SULA, SUS2, SWI3B, SYN1, TAF11b, TAF15b, TAPX, TBL45, TERT, TET12, TET13, TH1, THM1, Tic20-I, Tic20-II, TIC55-II, TIL1, TIM, TIM9,
TMM, TMN7, TOM22-V, TPS11, TRFL7, TRM10, TRM25, TRXF1, UBP7, UCP3, UDG4, UMAMIT43-psi, UNE18, VAT1, VPS35C, WRKY58, XDH2, XID, XND1, XRN2, XT1, XXT4, Y14, ZAT7, ZFP8

Regulon: ABR1 binding targets
Family: AP2EREBP
Product: Integrase-type DNA-binding superfamily protein
GEO sample: GSM1925012
